Gene list: Abnormal Inner Ear Vestibule Morphology MP:0000034
Species: Mus musculus
Database: Enrichr library MGI Mammalian Phenotype Level 4 2024
Set type: genes associated with a phenotype
Resource: http://www.informatics.jax.org/

Genes (26):
- Ap3d1 (adaptor-related protein complex 3, delta 1 subunit)
- Atp2b2 (ATPase, Ca++ transporting, plasma membrane 2)
- Dlx5 (distal-less homeobox 5)
- Espn (espin)
- Fgf10 (fibroblast growth factor 10)
- Fgf3 (fibroblast growth factor 3)
- Grxcr1 (glutaredoxin, cysteine rich 1)
- Hes1 (hes family bHLH transcription factor 1)
- Hes5 (hes family bHLH transcription factor 5)
- Hmx2 (H6 homeobox 2)
- Hoxa1 (homeobox A1)
- Kcne1 (potassium voltage-gated channel, Isk-related subfamily, member 1)
- Kcnq1 (potassium voltage-gated channel, subfamily Q, member 1)
- Lama2 (laminin, alpha 2)
- Lmx1a (LIM homeobox transcription factor 1 alpha)
- Myo6 (myosin VI)
- Myo7a (myosin VIIA)
- Naglu (alpha-N-acetylglucosaminidase (Sanfilippo disease IIIB))
- Ntrk2 (neurotrophic tyrosine kinase, receptor, type 2)
- Pax2 (paired box 2)
- Pou4f3 (POU domain, class 4, transcription factor 3)
- Six1 (sine oculis-related homeobox 1)
- Slc12a2 (solute carrier family 12, member 2)
- Slc26a4 (solute carrier family 26, member 4)
- Tbx10 (T-box 10)
- Wfs1 (wolframin ER transmembrane glycoprotein)
